# Vacuolar atpase accessory subunits (VHA-ACS)

Organism: Drosophila melanogaster
Source: FlyBase gene groups

Members (4):
ATP6AP2, CG5421, VhaAC45, VhaAC45RP

Identifier: FBgg0000047
Parent terms: subgroup of Vacuolar atpase subunits (VHA)
